# D-aspartate transmembrane transporter activity (GO:0140010)

Organism: Mus musculus
Source: miEAA, GO Annotations indirect mature

microRNAs (4):
- mmu-miR-149-5p
- mmu-miR-26a-5p
- mmu-miR-340-5p
- mmu-miR-9-5p
